GO term: negative regulation of mRNA metabolic process
Species: Homo sapiens
Database: Gene Ontology annotations
Description: Any process that stops, prevents or reduces the frequency, rate or extent of mRNA metabolic process.
Identifier: GO:1903312
Synonyms: down regulation of mRNA metabolic process; down regulation of mRNA metabolism; down-regulation of mRNA metabolic process; down-regulation of mRNA metabolism; downregulation of mRNA metabolic process; downregulation of mRNA metabolism
Parent terms: is a negative regulation of RNA metabolic process; is a regulation of mRNA metabolic process
Regulates: negatively regulates mRNA metabolic process
Child terms with annotated genes: negative regulation of mRNA processing (28); negative regulation of mRNA modification (1); negative regulation of mRNA catabolic process (93)
Aspect: biological process
Evidence codes: IEA electronic annotation

Genes annotated directly (1):
- PTBP1 (polypyrimidine tract binding protein 1): involved in, IEA

Further genes annotated to more specific terms (120):
- A1CF (APOBEC1 complementation factor)
- AAR2 (AAR2 splicing factor)
- ACIN1 (apoptotic chromatin condensation inducer 1)
- ADARB2 (adenosine deaminase RNA specific B2 (inactive))
- ANGEL2 (angel homolog 2)
- APOBEC1 (apolipoprotein B mRNA editing enzyme catalytic subunit 1)
- AXIN2 (axin 2)
- BARD1 (BRCA1 associated RING domain 1)
- BCLAF1 (BCL2 associated transcription factor 1)
- BOLL (boule RNA binding protein)
- C1QBP (complement C1q binding protein)
- CIRBP (cold inducible RNA binding protein)
- CRYZ (crystallin zeta)
- CSDE1 (cold shock domain containing E1)
- DAZ1 (deleted in azoospermia 1)
- DAZ2 (deleted in azoospermia 2)
- DAZ3 (deleted in azoospermia 3)
- DAZ4 (deleted in azoospermia 4)
- DAZL (deleted in azoospermia like)
- DHX34 (DExH-box helicase 34)
- DHX9 (DExH-box helicase 9)
- DND1 (DND microRNA-mediated repression inhibitor 1)
- E2F1 (E2F transcription factor 1)
- EFTUD2 (elongation factor Tu GTP binding domain containing 2)
- EIF4ENIF1 (eukaryotic translation initiation factor 4E nuclear import factor 1)
- ELAVL1 (ELAV like RNA binding protein 1)
- ELAVL4 (ELAV like RNA binding protein 4)
- FAM76B (family with sequence similarity 76 member B)
- FBLL1 (fibrillarin like rRNA 2'-O-methyltransferase 1)
- FUS (FUS DNA/RNA binding protein)
- FXR1 (FMR1 autosomal homolog 1)
- GDNF (glial cell derived neurotrophic factor)
- HNRNPA0 (heterogeneous nuclear ribonucleoprotein A0)
- HNRNPAB (heterogeneous nuclear ribonucleoprotein A/B)
- HNRNPC (heterogeneous nuclear ribonucleoprotein C)
- HNRNPD (heterogeneous nuclear ribonucleoprotein D)
- HNRNPU (heterogeneous nuclear ribonucleoprotein U)
- IGF2BP1 (insulin like growth factor 2 mRNA binding protein 1)
- IGF2BP2 (insulin like growth factor 2 mRNA binding protein 2)
- IGF2BP3 (insulin like growth factor 2 mRNA binding protein 3)
- IKBKE (inhibitor of nuclear factor kappa B kinase subunit epsilon)
- IREB2 (iron responsive element binding protein 2)
- L1TD1 (LINE1 type transposase domain containing 1)
- LARP1 (La ribonucleoprotein 1, translational regulator)
- LARP1B (La ribonucleoprotein 1B)
- LRPPRC (leucine rich pentatricopeptide repeat containing)
- MAPK14 (mitogen-activated protein kinase 14)
- MAPKAPK2 (MAPK activated protein kinase 2)
- MEIOC (meiosis specific with coiled-coil domain)
- METTL14 (methyltransferase 14, N6-adenosine-methyltransferase non-catalytic subunit)
- MYD88 (MYD88 innate immune signal transduction adaptor)
- NBAS (NBAS subunit of NRZ tethering complex)
- NICOL1 (NELL2 interacting cell ontogeny regulator 1)
- NOCT (nocturnin)
- NRDE2 (NRDE-2, necessary for RNA interference, domain containing)
- PABPC1 (poly(A) binding protein cytoplasmic 1)
- PAIP1 (poly(A) binding protein interacting protein 1)
- PCBP4 (poly(rC) binding protein 4)
- PKP1 (plakophilin 1)
- PKP3 (plakophilin 3)
- PNN (pinin, desmosome associated protein)
- PRPF8 (pre-mRNA processing factor 8)
- PRRC2A (proline rich coiled-coil 2A)
- PRRC2B (proline rich coiled-coil 2B)
- QKI (QKI, KH domain containing RNA binding)
- RBM20 (RNA binding motif protein 20)
- RBM24 (RNA binding motif protein 24)
- RBM38 (RNA binding motif protein 38)
- RBM46 (RNA binding motif protein 46)
- RBM47 (RNA binding motif protein 47)
- RBMX (RNA binding motif protein X-linked)
- RNPS1 (RNA binding protein with serine rich domain 1)
- SAP18 (Sin3A associated protein 18)
- SEPTIN14P20 (septin 14 pseudogene 20)
- SFSWAP (splicing factor SWAP)
- SLC11A1 (solute carrier family 11 member 1)
- SLIRP (SRA stem-loop interacting RNA binding protein)
- SNIP1 (Smad nuclear interacting protein 1)
- SNRNP200 (small nuclear ribonucleoprotein U5 subunit 200)
- SNRPB (small nuclear ribonucleoprotein polypeptides B and B1)
- SNRPD1 (small nuclear ribonucleoprotein D1 polypeptide)
- SNRPD2 (small nuclear ribonucleoprotein D2 polypeptide)
- SNRPD3 (small nuclear ribonucleoprotein D3 polypeptide)
- SNRPE (small nuclear ribonucleoprotein polypeptide E)
- SNRPF (small nuclear ribonucleoprotein polypeptide F)
- SNRPG (small nuclear ribonucleoprotein polypeptide G)
- SNW1 (SNW domain containing 1)
- SRSF1 (serine and arginine rich splicing factor 1)
- SRSF10 (serine and arginine rich splicing factor 10)
- SRSF12 (serine and arginine rich splicing factor 12)
- SRSF4 (serine and arginine rich splicing factor 4)
- SRSF6 (serine and arginine rich splicing factor 6)
- SRSF7 (serine and arginine rich splicing factor 7)
- SRSF9 (serine and arginine rich splicing factor 9)
- SYNCRIP (synaptotagmin binding cytoplasmic RNA interacting protein)
- TAF15 (TATA-box binding protein associated factor 15)
- TARDBP (TAR DNA binding protein)
- TENT4A (terminal nucleotidyltransferase 4A)
- TENT4B (terminal nucleotidyltransferase 4B)
- TENT5A (terminal nucleotidyltransferase 5A)
- TENT5B (terminal nucleotidyltransferase 5B)
- TENT5C (terminal nucleotidyltransferase 5C)
- TENT5D (terminal nucleotidyltransferase 5D)
- THORLNC (testis associated oncogenic lncRNA)
- THRAP3 (thyroid hormone receptor associated protein 3)
- TIRAP (TIR domain containing adaptor protein)
- TOB1 (transducer of ERBB2, 1)
- TRAF2 (TNF receptor associated factor 2)
- TRAF3IP2 (TRAF3 interacting protein 2)
- TRAF5 (TNF receptor associated factor 5)
- U2AF2 (U2 small nuclear RNA auxiliary factor 2)
- UPF1 (UPF1 RNA helicase and ATPase)
- UPF2 (UPF2 regulator of nonsense mediated mRNA decay)
- UPF3A (UPF3A regulator of nonsense mediated mRNA decay)
- VIP (vasoactive intestinal peptide)
- YBX1 (Y-box binding protein 1)
- YBX3 (Y-box binding protein 3)
- ZAR1 (zygote arrest 1)
- ZC3H14 (zinc finger CCCH-type containing 14)
- ZFP36 (ZFP36 zinc finger CCCH-type)
